# nilotinib

Organism: Homo sapiens
Source: Harmonizome dataset GeneRIF Biological Term Annotations
Set type: biological term
Association: gene-biological term associations from literature-supported statements describing functions of genes
Measurement: association by literature curation

Genes (14):
ABCB1, ABCC10, ABCG2, ABL1, BCL2L11, BCR, KIT, LYN, PPP2CA, PRKAA1, PTEN, SPHK1, UGCG, UGT1A1
